Salmonella enterica subsp. enterica serovar Pullorum: curated Gene Ontology annotations
Source: UniProt-GOA
Evidence codes: EXP inferred from experiment; IDA direct assay; ISS sequence or structural similarity

extracellular region (cellular component, GO:0005576)
- ipaJ (Cysteine protease effector IpaJ): located in, EXP PMID:31843963; located in, EXP PMID:36477497

host cell cytoplasm (cellular component, GO:0030430)
- ipaJ: located in, EXP PMID:36477497

plasma membrane (cellular component, GO:0005886)
- citS (Citrate/sodium symporter): located in, ISS

symbiont-mediated perturbation of host cell endomembrane system (biological process, GO:0052025)
- ipaJ: involved in, IDA PMID:31843963

symbiont-mediated suppression of host MAPK cascade (biological process, GO:0141070)
- ipaJ: involved in, IDA PMID:36477497

symbiont-mediated suppression of host NF-kappaB cascade (biological process, GO:0085034)
- ipaJ: involved in, IDA PMID:31843963
